histone H4K16 deacetylase activity, hydrolytic mechanism
Macaca mulatta, Gene Ontology annotations

Catalysis of the reaction: histone H4 N6-acetyl-L-lysine (position 16) + H2O = histone H4 L-lysine (position 16) + acetate. This reaction represents the removal of an acetyl group from lysine at position 16 of the histone H4 protein.

Identifier: GO:0034739
Synonyms: histone deacetylase activity (H4-K16 specific); histone H4-K16 deacetylase activity
Parent terms: is a histone H4K deacetylase activity; is a histone deacetylase activity, hydrolytic mechanism
Aspect: molecular function
Evidence codes: IEA electronic annotation

Genes annotated directly (1):
- HDAC9 (histone deacetylase 9): enables, IEA
